# positive regulation of cobalamin catabolic process

Organism: Gallus gallus
Source: Gene Ontology annotations
Aspect: biological process
Evidence codes: IEA electronic annotation

Any process that activates or increases the frequency, rate or extent of a cobalamin (vitamin B12) catabolic process.

Genes annotated directly (1):
- A0A8V0XPS2: involved in, IEA

Identifier: GO:0106121
Parent terms: is a positive regulation of metabolic process; is a regulation of cobalamin catabolic process
Regulates: positively regulates cobalamin metabolic process
